Gene list: negative regulation of feeding behavior
Species: Homo sapiens
Database: Harmonizome dataset GO Biological Process Annotations 2015
Description: Any process that stops, prevents or reduces the frequency, rate or extent of feeding behavior. (Gene Ontology, GO_2000252)
Link: http://amigo.geneontology.org/amigo/term/GO:2000252
Set type: biological process

Genes (7):
CRHR1, INS, MC4R, NPY2R, RETN, TRH, UCN
